HOXD8 (homeobox D8)
Homo sapiens, ChEA3 tissue library, other lower GI

Content: genes co-expressed with the factor in samples of this tissue

Co-expressed genes (300):
ZKSCAN8P1, MMGT1, COPS8, PABIR1, INTS13, YY2, PRRG1, GSPT2, ELOVL4, GNG10, TIPRL, ITGBL1, PIGK, TSLIG3A, CFAP97, FAM218A, KCTD8, UBLCP1, RBM24, LAPTM4A, RIMOC1, AZI2, MINAR1, PPP6C, TEX30,
PCDHB6, ARMCX2, CDADC1, PRPS2, BBS10, CLEC2B, FCER1A, RBMS1, RBPJ, BTF3L4, UBE2D1, WASF1, GSTA4, NECAB1, PCDHB10, MEX3B, PSMD5, MBLAC2, FAS, DDX20, TAF9B, ZNF287, ERGIC2, ZNF354A, RP11-598P20.3,
NR2F2, SH3BGRL, ARL1, ZNF449, B4GALNT1, JAZF1, PCGF6, NUDT11, LTV1, RYBP, ELOVL5, RIPPLY2, UBE2V2, APH1B, VEGFC, PATE2, TMEM263, ARL14EP, MOSPD1, LDLRAD3, ZNF25, RECQL, BEND6, BBS7, CLIC4,
EIF3EP1, CLIC2, MAK16, MORF4L2, ZNF491, OSTC, LYSMD3, OPN1SW, LPAL2, ATP6V1G1P7, CPNE8, TRPC1, CDC37L1, MATN3, PHTF2, TMEM39A, SELENOF, SPIRE1, ISCA1, PCDHB3, SAR1A, MSANTD4, YIPF5, SGCB, CHST11,
AC079753.4, MBIP, PEX12, PCDH19, SNAI2, FAM171B, SEC63, ARMCX1, FKTN, RNF146, HOXD4, RAB5A, PRDM8, IKBIP, SPATA31H1, PCNP, CATSPERE, GOPC, CNRIP1, QPCT, ZBTB26, ADAMTS3, ANKRD13C, THAP1, TRUB1,
GLIPR1, RP11-686D22.3, VN1R81P, CCDC71L, TMEM200B, RP4-800G7.3, QKI, SPART, CACNA2D1, ZHX1, SPMIP4, TUBE1, NUDT10, POLR2M, TSLIG3B, OSTCP1, HNRNPA1L2, RP11-463D19.2, ZNF781, TRAM1L1, SGPP1, MED21, ZBTB21, ZC2HC1A, PCDHGA2,
RHOQ, SLC9B2, ZBTB6, ZEB1, STYX, C21orf140, CALM2P2, SNTB2, CD109, VN1R83P, C4orf46, NAP1L5, AC069282.6, LRRC3B, BPNT2, C10orf88, CNIH1, PCYOX1, ZXDB, HOMER1, RP3-468K18.6, RIOK2, RPL23AP7, FAP, MTMR2,
SMIM17, DIPK1A, SMIM10, PCDHB14, C2orf66, FAM217B, C1GALT1C1, RNFT1, PLPPR4, ANGPT1, RECK, HACD4, BMS1P16, POLR1F, ARF4, POGLUT2, ATP6AP2, ATG4C, PCDHB4, SPATA9, SLC25A36P1, FGF8, TMEM218, RP11-255H23.5, SPTSSA,
SLC36A4, TOMM20, VPS26A, MBNL2, NMD3, ADO, RP13-210D15.8, LRP11, DIMT1, PABPC5, TMEM35A, SEC61A2, C18orf54, CLDND1, PRRX1, RP11-562I5.2, RP11-390G14.1, CHM, SMARCA1, FOXD4L5, FGF2, OR10AE1P, DDR2, ABCE1, CRYGS,
ZNF569, RP11-210N13.1, PDC, OCLM, RP11-514O12.4, CDK2AP1, CCNJ, ADPRH, ERVFRD-3, GOLGA6L7, TRPC4, PPP4R1L, JADE3, RP11-603J24.9, PSMD10, ZBTB33, UBE2E1, MSTN, PCDHA3, RBM18, C6orf120, C5orf22, TRAPPC6B, GLT8D1, ZFP1,
RAB28, LAMP2, PRTFDC1, DCD, RP11-242D8.2, RP11-30L15.4, WDCP, RP11-258C19.4, GPN3, SSR1, JMY, RAD23B, NAP1L1, ZFP69, PWWP3B, KYAT3, PCDHB15, TXNDC9, CTD-2623N2.3, SOCS5, MANEA, ARL15, CYCSP10, ZNF726, MICU3,
RP11-562I5.1, TRIM60P18, SIKE1, SRR, RP11-365F18.6, VAMP7, DUX4, LLNLR-285B5.1, DCTN4, TWSG1, PRRC1, MARCKS, CUL4B, PJVK, BCAS2, EIF1AX, RP11-1365D11.1, MIX23, GULP1, GBE1, FYTTD1, AC008746.5, NAP1L3, CYYR1, STRAP
